# BONE INFLAMMATION DISEASE

Organism: Homo sapiens
Source: Enrichr library Jensen DISEASES Curated 2025
Set type: genes associated with a disease
Resource: http://diseases.jensenlab.org/

Genes (99):
ABCG2, AFF3, ALDH1A2, ANKRD55, ARID5B, ASTN2, BLK, C5, CARD14, CARD9, CCL21, CCN6, CCR6, CD2, CD247, CD28, CD40, CD5, CD58, COL11A1, COL1A1, CTLA4, DOT1L, ERAP1, ERAP2,
FAS, FCGR2A, FCGR2B, GATA3, GDF5, HLA-A, HLA-B, HLA-C, HLA-DPB1, HLA-DQA1, HLA-DQB1, HLA-DRB1, HLA-G, HPRT1, IKZF3, IL12B, IL13, IL17A, IL1A, IL1R1, IL1R2, IL2, IL21, IL23R, IL27,
IL2RA, IL2RB, IL6, IL6R, IL6ST, IRAK1, IRF5, IRF8, KIF5A, LACC1, MCF2L, MIF, NCOA3, NFKBIL1, PADI4, PIP4K2C, POU3F1, PRDM1, PRKCQ, PRPS1, PTGER4, PTPN2, PTPN22, PTPRC, PXK,
RASGRP1, RBPJ, RCAN1, REL, RUNX1, SAA1, SAA2, SLC11A1, SLC2A9, SPRED2, STAT3, STAT4, TAGAP, TLE3, TNF, TNFAIP3, TNFRSF14, TRAF1, TRAF3IP2, TRAF6, TTR, TYK2, UBE2L3, ZFP36L1
